# GGAGUCA

Organism: Mus musculus
Source: miEAA, miRBase Seed family mature

microRNAs (1):
- mmu-miR-7659-3p
